Organism: Homo sapiens
Source: Gene Ontology annotations
Aspect: biological process
Further genes annotated only to more specific terms: 302
Evidence codes: IBA biological aspect of ancestor; IDA direct assay; IEA electronic annotation; IEP expression pattern; IGI genetic interaction; IMP mutant phenotype; ISS sequence or structural similarity; NAS non-traceable author statement; TAS traceable author statement

Genes annotated directly (57):
- OGFR: involved in, NAS PMID:10677613
- KIF14 (kinesin family member 14): involved in, IMP PMID:24854087
- CDK11A (cyclin dependent kinase 11A): involved in, IEP PMID:10882096; IEA
- DCUN1D5 (defective in cullin neddylation 1 domain containing 5): involved in, IMP PMID:24192928
- XBP1 (X-box binding protein 1): involved in, IDA PMID:23529610
- TRAF3IP2 (TRAF3 interacting protein 2): involved in, NAS PMID:32373132
- AGT (angiotensinogen): involved in, NAS PMID:17159080
- PAPPA2 (pappalysin 2): involved in, NAS PMID:11264294
- JADE1 (jade family PHD finger 1): involved in, IDA PMID:22144582
- PRKCQ (protein kinase C theta): involved in, NAS PMID:8444877
- ING5: involved in, IDA PMID:22144582
- ITCH (itchy E3 ubiquitin protein ligase): involved in, NAS PMID:9462742
- BLTP1 (bridge-like lipid transfer protein family member 1): involved in, NAS PMID:17190194
- EBAG9 (estrogen receptor binding site associated antigen 9): involved in, NAS PMID:10426319
- NET1: involved in, NAS PMID:8649828
- PTCH2 (patched 2): involved in, IMP PMID:18285427
- SPOCK1 (SPARC (osteonectin), cwcv and kazal like domains proteoglycan 1): involved in, NAS PMID:8389704
- MEAF6 (MYST/Esa1 associated factor 6): involved in, IDA PMID:22144582
- AGTR1 (angiotensin II receptor type 1): involved in, NAS PMID:17159080
- URI1 (URI1 prefoldin like chaperone): involved in, IDA PMID:21730289
- CHPT1 (choline phosphotransferase 1): involved in, NAS PMID:10893425
- RPTOR (regulatory associated protein of MTOR complex 1): involved in, IMP PMID:20381137
- PAK5 (p21 (RAC1) activated kinase 5): involved in, TAS PMID:20070256
- FAM107A (family with sequence similarity 107 member A): involved in, IDA PMID:10564580
- ATAD3A (ATPase family AAA domain containing 3A): involved in, IMP PMID:20332122
- LTBP4: involved in, TAS PMID:9660815
- BCAR1 (BCAR1 scaffold protein, Cas family member): involved in, TAS PMID:11607844
- WFDC1 (WAP four-disulfide core domain 1): involved in, IBA
- BAP1 (BRCA1 associated deubiquitinase 1): involved in, IMP PMID:19815555
- STK11 (serine/threonine kinase 11): involved in, IEA; ISS
- RASGRP2 (RAS guanyl releasing protein 2): involved in, NAS PMID:10918068
- SOCS2 (suppressor of cytokine signaling 2): involved in, NAS PMID:9727029
- MUC12: involved in, NAS PMID:10463611
- CAMK2D (calcium/calmodulin dependent protein kinase II delta): involved in, NAS PMID:9060999
- CISH (cytokine inducible SH2 containing protein): involved in, NAS PMID:9465889
- TMEM97 (transmembrane protein 97): involved in, NAS PMID:7694637
- NUBP1 (NUBP iron-sulfur cluster assembly factor 1, cytosolic): involved in, IMP PMID:18573874
- EGLN2 (egl-9 family hypoxia inducible factor 2): involved in, NAS PMID:11850811
- LAMTOR1 (late endosomal/lysosomal adaptor, MAPK and MTOR activator 1): involved in, IMP PMID:20381137
- IL17B (interleukin 17B): involved in, NAS PMID:32373132
- MAD2L2 (mitotic arrest deficient 2 like 2): involved in, IGI PMID:15988022
- CREB3 (cAMP responsive element binding protein 3): involved in, IDA PMID:20141198
- NRG3 (neuregulin 3): involved in, NAS PMID:9275162
- LAMTOR2 (late endosomal/lysosomal adaptor, MAPK and MTOR activator 2): involved in, IMP PMID:20381137
- PAK4 (p21 (RAC1) activated kinase 4): involved in, TAS PMID:20070256
- ING4: involved in, IDA PMID:22144582
- TNC (tenascin C): involved in, IDA PMID:11731446
- CEACAM1: involved in, ISS
- ARHGEF11 (Rho guanine nucleotide exchange factor 11): involved in, NAS PMID:10026210
- MTOR (mechanistic target of rapamycin kinase): involved in, IDA PMID:18762023
- KAT7 (lysine acetyltransferase 7): involved in, IDA PMID:22144582
- CDK11B (cyclin dependent kinase 11B): involved in, IEP PMID:10882096; IEA
- ROS1 (ROS proto-oncogene 1, receptor tyrosine kinase): involved in, IDA PMID:16885344
- IL17RA (interleukin 17 receptor A): involved in, NAS PMID:32373132
- IL17RB (interleukin 17 receptor B): involved in, NAS PMID:10815801; NAS PMID:32373132
- TAOK2 (TAO kinase 2): involved in, NAS PMID:10660600
- EPHX2 (epoxide hydrolase 2): acts upstream of or within, TAS PMID:24681163

Genes annotated directly: involved in, IEA (5):
BMPR2, IGFBP7, IGFBPL1, KAZALD1, TGFB1

Shown not to apply (3):
- MELTF (melanotransferrin): involved in, IMP PMID:7556058
- RAB33B (RAB33B, member RAS oncogene family): involved in, IMP PMID:20163571
- TFRC (transferrin receptor): involved in, IMP PMID:7556058

Complexes and other annotated entities (4):
- Tenascin-C complex: involved in, IDA PMID:11731446
- HBO1-4.1 histone acetyltransferase complex: involved in, IDA PMID:22144582
- HBO1-5.1 histone acetyltransferase complex: involved in, IDA PMID:22144582
- Interleukin-17B receptor-ligand complex: involved in, NAS PMID:32373132

GO term: regulation of cell growth
Any process that modulates the frequency, rate, extent or direction of cell growth.
Identifier: GO:0001558
Parent terms: is a regulation of growth; is a regulation of cellular component organization
Regulates: regulates cell growth
Child terms with annotated genes: regulation of cell growth by extracellular stimulus (2); positive regulation of cell growth (155); negative regulation of cell growth (152); regulation of unidimensional cell growth (1); regulation of cell growth involved in cardiac muscle cell development (19); regulation of extent of cell growth (79); regulation of chondrocyte hypertrophy (1); regulation of dendrite extension (24)
